Disease: Liver Abscess
Species: Homo sapiens
Database: Rat Genome Database disease ontology annotations
Description: Solitary or multiple collections of PUS within the liver as a result of infection by bacteria, protozoa, or other agents.
Identifier: DOID:9002668
Synonyms: Hepatic Abscess
Parent terms: is a liver disease; is a Abdominal Abscess
Child terms with annotated genes: Amebic Liver Abscess (5)
Evidence codes: ISO sequence orthology

Genes annotated directly (1):
- TREM1 (triggering receptor expressed on myeloid cells 1): severity, ISO PMID:24396044

Further genes annotated to more specific terms (5):
- IL2 (interleukin 2)
- IL23A (interleukin 23 subunit alpha)
- HLA-DQB1 (major histocompatibility complex, class II, DQ beta 1)
- HLA-DRB1 (major histocompatibility complex, class II, DR beta 1)
- TNF (tumor necrosis factor)
